Organism: Homo sapiens
Source: Harmonizome dataset MotifMap Predicted Transcription Factor Targets
Set type: transcription factor
Association: target gene-transcription factor associations predicted using known transcription factor binding site motifs
Measurement: association by computational motif search

Genes (53):
ADRA1A, AGAP3, ARHGAP5, ATPAF2, CEP41, CHD3, CLDN24, COL1A2, CYTH2, DBX1, DNM3, EHF, FBRS, FEZF1, FOXP2, GPSM3, HNF4A, HOXC4, HOXC5, HOXC6, KAZN, KCNG1, LIN28A, LINC00502, LMNA,
LPCAT4, MIR153-2, MITF, MORF4L2-AS1, NAALADL2, NCDN, NR2F1, PKDCC, PLEKHA5, PNKD, PTPN12, RGS3, SF1, SGCE, SIL1, SKOR1, SNORA9, STAG2, TCF7L2, THSD4, TLE4, TLX1NB, TNNI3K, TTLL11, XPOT,
ZCCHC4, ZDHHC5, ZFHX4

Set: Pax-4
